Experimental Autoimmune Uveitis
Mus musculus, Rat Genome Database disease ontology annotations

An experimental animal model used for the study of uveitis. It is commonly induced with interphotoreceptor retinoid-binding protein (IRBP) (relapsing EAU) or retinal S-Antigen (monophasic EAU).

Identifier: DOID:9005647
Parent terms: is a uveitis; is a autoimmune disease; is a Animal Disease Models
Child terms with annotated genes: Experimental Autoimmune Uveoretinitis (13)
Evidence codes: IDA direct assay; IEP expression pattern; IMP mutant phenotype; ISO sequence orthology

Genes annotated directly (21):
- H2-Q4 (histocompatibility 2, Q region locus 4): treatment, ISO PMID:15681796; ISO PMID:9232451
- Mmp1b (matrix metallopeptidase 1b (interstitial collagenase)): onset, ISO PMID:19755419
- Socs1 (suppressor of cytokine signaling 1): ameliorates, IDA PMID:24993154
- Ctla4 (cytotoxic T-lymphocyte-associated protein 4): IMP PMID:14528321; ISO PMID:11481266
- Cx3cr1 (C-X3-C motif chemokine receptor 1): IMP PMID:19689733; ISO PMID:16030495
- Tlr4 (toll-like receptor 4): IMP PMID:20207969
- Icam1 (intercellular adhesion molecule 1): treatment, IDA PMID:8100190
- Cx3cl1 (C-X3-C motif chemokine ligand 1): ISO PMID:16030495
- Il10 (interleukin 10): IMP PMID:18390724 | disease progression, ISO PMID:31209505 | treatment, IEP PMID:18495789; IMP PMID:16043105
- Stat3 (signal transducer and activator of transcription 3): treatment, IMP PMID:22238646
- Sell (selectin, lymphocyte): ISO PMID:7690324
- Ccl2 (C-C motif chemokine ligand 2): ISO PMID:15109911
- Mmp1a (matrix metallopeptidase 1a (interstitial collagenase)): onset, ISO PMID:19755419
- H2-M2 (histocompatibility 2, M region locus 2): treatment, ISO PMID:15681796; ISO PMID:9232451
- Dll4 (delta like canonical Notch ligand 4): disease progression, ISO PMID:31209505
- Il1rn (interleukin 1 receptor antagonist): ISO PMID:16009838
- Notch1 (notch 1): disease progression, ISO PMID:31209505
- Fas (Fas cell surface death receptor): susceptibility, IMP PMID:11067900
- Il17a (interleukin 17A): ISO PMID:21686325; ISO PMID:24117055 | treatment, ISO PMID:23626769
- Rpe65 (retinal pigment epithelium 65): ISO PMID:16109648
- Ccr2 (C-C motif chemokine receptor 2): IMP PMID:24736166

Shown not to apply (1):
- Ccr2 : no association, IMP PMID:19357362

Further genes annotated to more specific terms (8):
- Ace2 (angiotensin converting enzyme 2)
- C3 (complement component 3)
- Cd40lg (CD40 ligand)
- Cfb (complement factor B)
- Ifng (interferon gamma)
- Il2 (interleukin 2)
- Il4 (interleukin 4)
- Tnfrsf1a (tumor necrosis factor receptor superfamily, member 1a)
